coenzyme metabolic process (GO:0006732)
Caenorhabditis elegans, WormEnrichr library GO Biological Process GeneRIF

Set type: genes linked to the term through PubMed papers that mention both

Genes (9):
- umps-1 (Orotidine 5'-phosphate decarboxylase)
- cblc-1 (MMACHC-like protein)
- daf-16 (Forkhead box protein O)
- nduf-7 (putative NADH dehydrogenase)
- acox-1.1 (Acyl-coenzyme A oxidase acox-1.1)
- agxt-1 (Alanine--glyoxylate aminotransferase)
- clk-1 (NADPH-dependent 3-demethoxyubiquinone 3-hydroxylase, mitochondrial)
- acox-1.2 (Acyl-coenzyme A oxidase acox-1.2)
- skn-1 (BZIP domain-containing protein;Protein skinhead-1)
